Organism: Homo sapiens
Source: ChEA3 tissue library, circulatory
Content: genes co-expressed with the factor in samples of this tissue

Co-expressed genes (300):
BET1L, SYN1, C11orf24, PIK3R2, SYDE1, GPC1, PACS1, DOK1, RIN1, PRAF2, ZNF469, PLPPR2, GLI2, NCDN, CERCAM, SCARF2, GRIN2D, SEPTIN9, FGFRL1, EFEMP2, AGPAT1, ZNF703, TMEM214, PPDPF, CLEC11A,
MAP2K3, AL034550.1, PCDHGC3, RARG, RTL8C, TSKU, PITX3, LOXL1, SIRPA, OAF, SAMD4B, ANXA11, NPAS1, CREB3L1, TMEM256-PLSCR3, BAIAP2L2, BCL9L, KCTD8, CYB5R3, CAPN5, RAB3A, GPAA1, GYS1, NUMBL, CACNG7,
SYVN1, SPRYD3, AL590763.16, MARVELD1, AP2A1, RRBP1, BACE1, CHID1, VSTM2L, TESK1, AC234582.1, NFIX, MAPRE3, RCN3, SH3BP5L, SLC35C1, TIMP2, TMEM8B, VASN, BCL3, SRPRA, SDC3, SPRED2, WNK4, PIANP,
SMPD1, TMT1B, GDI1, CLIP3, SLC38A12, SEMA7A, ARHGAP1, ASB1, FKBP10, SH2D4A, MYADM, LRRC73, SIDT2, SLC39A7, MGAT1, NGEF, MRAS, IQSEC2, NRSN2, DVL3, SORBS3, ATXN10, AMPD2, KCTD11, MAGED1,
TPBG, MMP17, MXRA8, ECM1, CNTNAP1, STXBP1, KCNIP3, IGFBP6, ORMDL3, ABL1, CD81, ISLR, PCDHGA12, LHPP, ZDHHC9, TIMP1, COL1A1, SSC5D, SLC25A22, SLC35B2, POFUT2, KRT33B, ERBB2, GMPPA, DACT2,
LGALS3BP, PCSK9, MEIS3P2, FOXD1, GGT7, EHD2, ZNF668, PAQR9, GATA4, TNFRSF1A, KRT79, MEIS3P1, TEAD3, NPR2, BRSK1, MEIS3, NACC1, ASPHD1, FNDC10, LMF2, PCDHGA2, GFPT2, GLIS2, CNOT12, SELENOM,
PCDHGB5, CYMP, GNA12, PCDHGA4, WIZ, MACROH2A2, CTIF, HCG4, FAM20C, BMP1, TRIM8, TMEM127, MMP14, SIGMAR1, RP11-404P21.8, BAG3, ADGRB2, IL11, DOK4, EMP3, COL2A1, ZBTB4, KRTAP4-12, NXPH4, CD99L2,
PDLIM7, B3GNT9, CHPF, BCL2L2, FAM234A, LRP10, SCAF1, GALNT2, BMERB1, DRP2, HNRNPUL2-BSCL2, SHB, ZFAND3, LARP6, TGFBR3L, CKAP4, GDF10, RUSF1, SEC14L2, CD200, SUPT20HL1, KCTD21, JOSD2, ERGIC1, MAGEE1,
RING1, PCBP4, TMED9, RRAGA, B4GALT4, RECK, PLBD2, PRKCSH, TMEM198, MDGA1, LOX, PMM1, SSH3, CORO2B, ARFGAP1, MXRA7, TM6SF2, KIF7, TFG, HTR6, ICAM5, FERMT1, SDF4, KDELR1, PCOLCE,
LOXL3, DYNLL2, NAALADL1, CTC-281F24.5, MAPK7, SEZ6L2, KRT18P34, ATP13A1, ELOF1, MXRA5Y, ERCC2, ZNF503, COPS7A, PARP3, STBD1, RNH1, NDST1, CLCF1, WNT2, CIMAP1C, UBE2Z, KDELR3, PRKACA, SLC16A2, ALG3,
CUEDC1, SLC39A13, RIN3, SORCS2, ARHGEF40, CBR1, PLXNB2, ARSA, C11orf68, SEC61A1, COL6A1, BAIAP2, GBF1, MMP24OS, NRBP2, P4HB, DRAP1, CAPZB, HEBP1, TNFRSF8, PHLDA3, TBC1D10A, TSPAN4, F8A3, KRT34,
SRM, UBQLN2, TBC1D20, CDC42EP4, ADAMTSL5, SH3RF1, FGF5, FCRLB, POM121C, SRXN1, ANKRD34A, LDOC1, PDLIM2, SERTAD2, CLPTM1, RTL9, ZNF444P1, C22orf46P, AHRR, IGFBP4, ATP6V0C, RDH10, SCYL1, PGRMC2, PRKCD

Transcription factor: PPARD (peroxisome proliferator activated receptor delta)
